# regulation of siRNA processing

Organism: Arabidopsis thaliana
Source: Gene Ontology annotations
Aspect: biological process
Evidence codes: IMP mutant phenotype

Any process that modulates the frequency, rate or extent of siRNA processing.

Genes annotated directly (2):
- SGS3 (XS domain-containing protein / XS zinc finger domain-containing protein-like protein): acts upstream of, IMP PMID:30778176
- AT3G47020 (F-box and associated interaction domains-containing protein): acts upstream of, IMP PMID:30778176

Further genes annotated to more specific terms (1):
- AT1G54440 (Polynucleotidyl transferase, ribonuclease H fold protein with HRDC domain-containing protein)

Identifier: GO:0070921
Synonyms: regulation of chromatin silencing by small RNA, production of siRNA; regulation of production of siRNA involved in chromatin silencing by small RNA; regulation of production of siRNA involved in RNA interference; regulation of RNA interference, production of siRNA
Parent terms: is a regulation of regulatory ncRNA processing
Regulates: regulates siRNA processing
Child terms with annotated genes: positive regulation of siRNA processing (1)
